Organism: Sus scrofa
Source: Gene Ontology annotations
Aspect: biological process
Evidence codes: IBA biological aspect of ancestor; IEA electronic annotation

Genes annotated directly (1):
- VTA1 (vesicle trafficking 1): involved in, IEA

Genes annotated directly: involved in, IBA (4):
- CHMP4A (charged multivesicular body protein 4A)
- CHMP4B (charged multivesicular body protein 4B)
- CHMP5 (charged multivesicular body protein 5)
- CHMP6 (charged multivesicular body protein 6)

Further genes annotated to more specific terms (6):
- STAM (signal transducing adaptor molecule)
- VPS36 (vacuolar protein sorting 36 homolog)
- SNF8 (SNF8 subunit of ESCRT-II)
- PTPN23 (protein tyrosine phosphatase non-receptor type 23)
- VPS28 (VPS28 subunit of ESCRT-I)
- VPS25 (vacuolar protein sorting 25 homolog)

GO term: late endosome to vacuole transport via multivesicular body sorting pathway
The directed movement of substances from endosomes to vacuoles by a pathway in which molecules are sorted into multivesicular bodies, which then fuse with the vacuole.
Identifier: GO:0032511
Synonyms: endosome to vacuole transport via MVB sorting pathway
Parent terms: is a endosome transport via multivesicular body sorting pathway; is a late endosome to vacuole transport
Child terms with annotated genes: protein transport to vacuole involved in ubiquitin-dependent protein catabolic process via the multivesicular body sorting pathway (6)
